Organism: Homo sapiens
Source: TFLink, small-scale evidence

Targets (10):
- CDK6 (cyclin dependent kinase 6): inferred by curator [TRRUST]; PMID 29087512, 20682794
- HMGA2 (high mobility group AT-hook 2): inferred by curator [TRRUST]; PMID 29087512, 20682794
- ID1 (inhibitor of DNA binding 1): inferred by curator [TRRUST]; PMID 29087512, 20682794
- IKBKE (inhibitor of nuclear factor kappa B kinase subunit epsilon): inferred by curator [TRRUST]; PMID 29087512, 20682794
- JUN (Jun proto-oncogene, AP-1 transcription factor subunit): inferred by curator [TRRUST]; PMID 29087512, 20682794
- MITF (melanocyte inducing transcription factor): inferred by curator [TRRUST]; PMID 29087512, 20682794
- MYC (MYC proto-oncogene, bHLH transcription factor): inferred by curator [TRRUST]; PMID 29087512, 20682794
- NFKB1 (nuclear factor kappa B subunit 1): inferred by curator [TRRUST]; PMID 29087512, 20682794
- STAT3 (signal transducer and activator of transcription 3): chromatin immunoprecipitation assay, inferred by curator [GTRD, TRRUST]; PMID 27924024, 29087512, 20682794
- STAT5B (signal transducer and activator of transcription 5B): chromatin immunoprecipitation assay, inferred by curator [GTRD, TRRUST]; PMID 27924024, 29087512, 20682794

Transcription factor: ZNF382 (zinc finger protein 382)
